Organism: Candida albicans SC5314
Source: Gene Ontology annotations
Aspect: biological process
Evidence codes: IBA biological aspect of ancestor

Genes annotated directly (3):
- AGT1: involved in, IBA
- GBU1: involved in, IBA
- SPE1 (ornithine decarboxylase): involved in, IBA

GO term: putrescine biosynthetic process
The chemical reactions and pathways resulting in the formation of putrescine, 1,4-diaminobutane; putrescine can be synthesized from arginine or ornithine and is the metabolic precursor of spermidine and spermine.
Identifier: GO:0009446
Synonyms: putrescine anabolism; putrescine biosynthesis; putrescine formation; putrescine synthesis
Parent terms: is a polyamine biosynthetic process; is a putrescine metabolic process
